Organism: Homo sapiens
Source: Probes & Drugs

Targets (5):
- ALDH1A1 (aldehyde dehydrogenase 1 family member A1): biochemical pActivity 4.7
- ALOX15 (arachidonate 15-lipoxygenase): biochemical pActivity 4.6
- FFP: biochemical pActivity 4.25
- HPGD (15-hydroxyprostaglandin dehydrogenase): biochemical pActivity 4.6
- HSD17B10 (hydroxysteroid 17-beta dehydrogenase 10): biochemical pActivity 5.5

Compound: PD226432
